neural keel formation
Danio rerio, ZFIN single-gene phenotypes, by affected structure or process

The formation of a thickened region of the neurectoderm that is roughly triangular in cross section. The neural keel develops from the neural plate and develops into the neural rod. Neural keel formation occurs during primary neurulation in teleosts.

Identifier: GO:0014025
Parent terms: is a anatomical structure formation involved in morphogenesis; part of neural rod formation
Aspect: biological process

Genes whose perturbation gives this phenotype (1):
- cdh2 (cadherin 2, type 1, N-cadherin (neuronal)): (process quality) cdh2<fr7/fr7> ZDB-PUB-190214-5
